Organism: Macaca mulatta
Source: Gene Ontology annotations
Aspect: molecular function
Evidence codes: IBA biological aspect of ancestor; IEA electronic annotation

Genes annotated directly (1):
- PPAT (phosphoribosyl pyrophosphate amidotransferase): enables, IBA; IEA

GO term: amidophosphoribosyltransferase activity
Catalysis of the reaction: 5-phospho-beta-D-ribosylamine + L-glutamate + diphosphate = 5-phospho-alpha-D-ribose 1-diphosphate + L-glutamine + H2O.
Identifier: GO:0004044
Parent terms: is a pentosyltransferase activity
